# Ubiquitin-proteasome complex

Organism: Homo sapiens
Source: Harmonizome dataset CM4AI U2OS Cell Map Protein Localization Assemblies
Set type: biological term
Association: protein-biological term associations from integrated AP-MS interactions and IF imaging
Measurement: association by data aggregation

Genes (41):
KDM4A DDB1 RHOBTB1 FEM1C APPBP2 DCAF11 COPS8 COPS7A COPS3 KCTD9 RAB40C LPL SOCS5 DTL DCAF16 CUL2 ASB7 CRYZL1 COPS2 LRR1 STK11 SOCS6 SOCS4 GPS1 GLMN
COPS5 COPS7B RNF7 COPS9 KISS1 CUL4B RHOBTB2 KLHDC3 STRADB CUL4A ADD2 FEM1B PCMTD2 LRRC14 COPS6 COPS4
